Gene set: UCK1 IDG kinase ARCHS4 coexpression
Species: Homo sapiens
Database: Enrichr library ARCHS4 IDG Coexp
Set type: genes whose expression correlates most with the named gene across public RNA-seq samples
Resource: http://amp.pharm.mssm.edu/archs4

Genes (299):
ABHD16B, ABHD8, ADISSP, ADRM1, AHCY, AKT1S1, ALG1, ANAPC2, AP1B1, AP1S1, AP2M1, APH1A, ARF5, ARFGAP1, ARHGDIA, ARL6IP4, ARVCF, ATAD3A, ATG4B, AURKAIP1, B4GALT2, BABAM1, BOP1, BSG, BTBD2,
BTBD6, C1orf35, CCAR2, CCDC106, CCDC124, CCDC71, CCDC74A, CCDC85B, CCDC86, CCHCR1, CD2BP2, CD320, CDC34, CDC37, CDCA5, CDH23, CDIPT, CDK16, CENPB, CHERP, CHLSN, CHMP1A, CHTF8, CLCN7, CLPTM1,
CLUH, CORO1B, CSNK1G2, CTDNEP1, CYC1, DAPK3, DAZAP1, DCXR, DDT, DDX54, DHX30, DNAJB2, DOHH, DPH2, DRD5P2, DUS1L, DVL1, DYNC2I2, ECSIT, EDC4, EDF1, EIF3G, EIF4H, EIF5A, ELK1,
EMD, ENKD1, ENTPD6, FAM81A, FARSA, FASTK, FBXL19, FBXW5, FEN1, GALK1, GCAT, GET3, GIPC1, GNB2, GPATCH3, GPR137, GPS1, GPS2, GRINA, GSK3A, GTPBP6, GYS1, HACL2, HGS, HMG20B,
HRCT1, ICMT, IFRD2, IMPDH1, INO80E, IPO4, IRAK1, IRF2BP1, ISOC2, JMJD8, JOSD2, KATNB1, KEAP1, KHSRP, KLC2, KLF16, KLHDC3, KLHL22, LLGL1, LMF2, LRP3, LSM4, MACROD1, MAP2K4P1, MAPK11,
MAZ, MBD3, MCM2, MCRIP2, MCRS1, METRN, MEX3A, MLF2, MLST8, MRFAP1, MRPL12, MRPL23, MRPL28, MRPL41, MRPS12, MRPS2, MRPS34, MTCH1, MYBBP1A, MZT2B, NACC1, NAP1L6P, NAPA, NCLN, NDUFAF8,
NDUFV1, NELFB, NF1P8, NME2, NPM3, NT5DC2, NUBP2, NUDC, OXLD1, PAGR1, PAQR4, PES1, PEX10, PFKL, PGAM1, PGP, PHB2, PHGDH, PKN1, PLEKHM2, PNMA6A, POLD2, POLG, POLR2E, POLRMT,
POP7, PPAN, PPP1R14B, PPP1R35, PPP4C, PRELID1, PRMT1, PRMT7, PRPF19, PSMD2, PSMD3, PTBP1, PTGES2, PTMS, PTPA, RAB1B, RAB5C, RABL6, RAC3, RBM42, RCC1L, RECQL4, REXO4, RFNG, RHOT2,
RIC8A, RNF126, RNF157, RNF187, RNF40, RNPS1, RP11-144C15.1, RP11-163E9.2, RP11-343C2.11, RP4-559A3.7, RPL7A, RPL8, RPS19BP1, RPS2, RPUSD1, RRP1, RRP7A, RRS1, SAMD1, SART1, SBF1, SCAF1, SCAND1, SCYL1, SDF4,
SENP3, SGTA, SH3GLB2, SHARPIN, SIRT6, SIVA1, SLC25A1, SLC25A10, SLC25A11, SLC27A4, SLC66A2, SMARCB1, SMG5, SMPD4, SNAPC4, SNRNP70, SNRPA, SNRPB, SPAG1, SRM, SSNA1, STK11, STRN4, STUB1, SURF1,
SZRD1, TAB1, TEAD4, TELO2, THOP1, TMEM129, TMEM201, TMEM250, TMEM259, TMUB1, TOMM40, TPRA1, TPRN, TRAF7, TRAP1, TRIM28, TRIM47, TRIP6, TRMT2A, TRMT61A, TSPAN17, TSR3, TSSC4, TTLL12, TUBB4B,
TUFM, TWF2, U2AF2, UBALD1, UBE2M, UBE2S, UBL4A, UPF1, USF2, USP19, USP5, VCP, VPS4A, WDR18, WDR24, WDR5, XRCC3, YKT6, ZFTRAF1, ZMYND19, ZNF358, ZNF598, ZNF768, ZNF787
